vacuolar morphology: absent
Saccharomyces cerevisiae S288C, Saccharomyces Genome Database phenotype annotations

The size, shape, or appearance of the vacuole.

Genes whose perturbation gives this phenotype (4):
- PEP5 (tethering complex subunit PEP5): reduction of function, classical genetics, no vacuoles visible; class C vpt mutant PMID:3049619
- VPS33 (tethering complex ATP-binding subunit VPS33): reduction of function, classical genetics, no vacuoles visible; class C vpt mutant PMID:3049619
- VPS16 (tethering complex subunit VPS16): reduction of function, classical genetics, no vacuoles visible; class C vpt mutant PMID:3049619
- PEP3 (tethering complex subunit PEP3): reduction of function, classical genetics, no vacuoles visible; class C vpt mutant PMID:3049619
